Organism: Drosophila melanogaster
Source: Alliance of Genome Resources curated wild-type expression

Genes expressed here (4):
- amon (amontillado): (wandering third instar larval stage, in situ reporter) PMID:21138435
- Crz (Corazonin): (wandering third instar larval stage, immunohistochemistry) PMID:21138435; (larval stage, immunohistochemistry) PMID:11223816
- Fas2 (Fasciclin 2): (third instar larval stage, immunohistochemistry) PMID:17070515
- sNPF (short neuropeptide F precursor): (third instar larval stage, immunohistochemistry) PMID:23760890

Further genes annotated to more specific terms (13):
AstA-R1, Burs, CenB1A, ctrip, gce, ITP, l(2)Mai179, Lk, Lkr, Met, Mi-2, Ptth, sqz

Structure: larval neurosecretory cell of pars lateralis
Neurosecretory cell of the larval pars lateralis. It follows the nervus corporis cardiaci II to the ring gland (de Velasco et al., 2007).
Identifier: FBbt:00110569
Synonyms: larval anteriolateral neurosecretory cell
Parent terms: is a supraesophageal ganglion neuron; is a neurosecretory cell of pars lateralis; is a primary neuron; is a larval efferent neuron; is a larval ring gland projection neuron; is a neurosecretory cell of larval brain
Child terms with annotated genes: larval PTTH neuron of pars lateralis (8); larval corpus allatum innervating neuron CA-LP 1 (5); larval corpus allatum innervating neuron CA-LP 2 (5); larval ipc-1 neuron (4); larval corazonin neuron of pars lateralis (1)
